Organism: Homo sapiens
Source: Harmonizome dataset InterPro Predicted Protein Domain Annotations
Set type: protein domain
Association: protein-protein domain associations by sequence similarity to domain signatures
Measurement: association by computational motif search

Genes (7):
HECTD3, CUL9, HERC2, MYCBP2, ZZEF1, ANAPC10, CUL7

Gene set: Anaphase-promoting complex, subunit 10/DOC domain
Link: https://www.ebi.ac.uk/interpro/entry/IPR004939
